Organism: Homo sapiens
Source: Harmonizome dataset Pathway Commons Protein-Protein Interactions
Set type: interacting protein
Association: protein-protein associations from low-throughput or high-throughput protein-protein interaction data
Measurement: association by data aggregation

Genes (6):
BET1 GOSR1 GOSR2 SASH3 SEC22B STX5

Set: FMO1
flavin containing monooxygenase 1. Metabolic N-oxidation of the diet-derived amino-trimethylamine (TMA) is mediated by flavin-containing monooxygenase and is subject to an inherited FMO3 polymorphism in man resulting in a small subpopulation with reduced TMA N-oxidation capacity resulting in fish odor syndrome Trimethylaminuria. Three forms of the enzyme, FMO1 found in fetal liver, FMO2 found in adult liver, and FMO3 are encoded by genes clustered in the 1q23-q25 region. Flavin-containing monooxygenases are NADPH-dependent flavoenzymes that catalyzes the oxidation of soft nucleophilic heteroatom centers in drugs, pesticides, and xenobiotics. Several transcript variants encoding different isoforms have been found for this gene. [provided by RefSeq, Sep 2013] (NCBI Entrez Gene Database, 2326)
Link: http://www.ncbi.nlm.nih.gov/gene/2326
